Phenotype: microtubule polymerization variant
Species: Caenorhabditis elegans
Database: WormBase phenotype annotations
Description: Any variation that alters the characteristic addition of tubulin heterodimers to one or both ends of a microtubule compared to control.
Identifier: WBPhenotype:0001591
Parent terms: is a protein interaction variant; is a microtubule organization biogenesis variant

Genes whose perturbation gives this phenotype (11):
- cct-3 (T-complex protein 1 subunit gamma): (RNAi) WBPaper00026660
- klp-7 (Kinesin-like protein): (RNAi) WBPaper00026660
- ran-1 (GTP-binding nuclear protein ran-1): (RNAi) WBPaper00026660
- rsa-1 (Serine/threonine-protein phosphatase 2A regulatory subunit rsa-1): (allele) WBPaper00041923
- tac-1 (Transforming acid coiled-coil-containing protein 1): (RNAi) WBPaper00026660
- tba-2 (Tubulin alpha-2 chain): (RNAi) WBPaper00059214
- tbb-2 (Tubulin beta-2 chain): (RNAi) WBPaper00059214
- tbcd-1 (Tubulin-specific chaperone D): (RNAi) WBPaper00026660
- txdc-9 (Thioredoxin domain-containing protein 9): (RNAi) WBPaper00026660
- zyg-8 (Serine/threonine-protein kinase zyg-8): (RNAi) WBPaper00026660
- zyg-9 (Zygote defective protein 9): (RNAi) WBPaper00026660
